Organism: Homo sapiens
Source: GeneSigDB
Tissue: Lymphoma
Study organism: Human
Platform: Custom cDNA Array
Source paper: PMID 12925741, Figure111

Genes (27):
ABCD3, ACO2, BNIP2, BTG2, BTK, CD53, CKB, CLK1, CORO1A, CTRB1, ETV5, GM2A, HADHA, HCLS1, HINT1, INPP5D, ITGAL, JCHAIN, KCNN3, KIAA0040, MYC, OPCML, RUBCN, SEC61B, TFAP4,
TMSB4X, TPD52

Signature: Lymphoma_Jenner03_44genes
Fig. 11. Genes that are underexpressed by PEL cells relative to other B cell tumor types. The genes that are underexpressed in PEL form a discrete cluster after hierarchical clustering. These genes are also underexpressed in the HL cell line L-428 and the anaplastic DLBCL cell line DEL. Those with their names in red have known roles in mature B cell or plasma cell function.
